Organism: Homo sapiens
Source: Enrichr library Rummagene signatures
Set type: gene sets mined from supplementary tables of open-access papers
Resource: https://rummagene.com/

Labelled up (208):
ACKR2, ACSL1, ACSL4, ADAM8, ADGRE1, ADM, AEN, ANKRD1, ANPEP, APOBR, ARID5B, ASRGL1, B4GALT1, BATF, CASP4, CASP5, CASS4, CCL11, CCL13, CCL15, CCL23, CCL7, CCL8, CCNA1, CCR1,
CCRL2, CD274, CD300A, CD300C, CD300LF, CD44, CDCP1, CEBPD, CISH, CLEC5A, CLEC7A, CPEB4, CRY1, CSRP2, CSTA, CTSL, CTSV, CXCL1, CXCL16, CXCL2, CXCL3, DCUN1D3, DDX21, DIO2, DSE,
DUSP14, DUSP2, ELL, F2RL3, FAM20C, FAM47E, FAM47E-STBD1, FCN1, FCN2, FGR, FJX1, FLVCR2, FMNL1, FNIP2, FSTL3, G0S2, GCA, GCH1, GFPT2, GLUL, GNA15, GPR4, GTPBP4, HAS2, HIVEP3,
HK3, HPSE, HRH1, HSH2D, HSPA1B, HSPH1, HTRA4, ICAM1, IFI30, IL12A, IL18R1, IL24, IL33R, IQCJ-SCHIP1, IRAK2, ISG20, ITGAX, JAK3, KDM6B, KLF5, KYNU, LACTB, LAPTM5, LCP1, LILRA1,
LILRA2, LILRA3, LILRA4, LILRA6, LILRB1, LILRB2, LILRB5, LIMK2, LMNB1, LRRC32, LYPD5, MAP3K7CL, MAPK13, MCEMP1, MCL1, METRNL, METTL1, MLKL, MMP1, MNDA, MXD1, NCF2, NCOA7, NFATC1, NFKB2,
NFKBIA, NFKBIZ, NOD2, NPC1, PHLDA1, PHLDB2, PIK3R3, PIK3R5, PIM3, PLA2G7, PPP1R15A, PTGIR, PTPRE, PUM3, PYHIN1, RAB20, RAB27A, RASGEF1B, RASSF5, RASSF8, RBKS, RDH10, RELT, RFX2, RUBCNL,
S100A8, SACK1G, SAMD4A, SAMSN1, SCHIP1, SELE, SELL, SERPINB10, SERPINB2, SERPINB9, SH2B2, SH3RF1, SHROOM3, SIPA1L2, SLC20A2, SLC22A4, SLC25A19, SLC35F2, SLC43A2, SLC7A1, SLCO4A1, SMAD7, SOCS3, SOX4, SPRY4,
STBD1, STK38L, SUSD6, TBC1D2, TFPI2, TGFB2, TGIF1, TIFA, TIMP1, TLR2, TMOD1, TNFAIP2, TNFAIP3, TNFRSF10A, TNFRSF10B, TNFRSF10C, TNFRSF10D, TNFRSF1B, UAP1, UCK2, USP2, VCAN, VDR, WDR43, WNT2,
WTAP, ZBTB21, ZC3H12A, ZDHHC9, ZFAND5, ZNF136, ZNF267, ZNF697

Gene list: PMC8604334-pone.0260119.s005.xlsx-jVenn OriginalListsUP-ROM Up
Study: PMC8604334
